# MPT_ABNORMAL_CLASSIFIED_TUMOR_INCIDENCE

Organism: Mus musculus
Source: MSigDB 2026.2.Mm, tumour phenotype ontology

an anomaly in the expected number of tumors with a specific classification type in a given population in a given time period

Members (383):
Paqr3, Frmd3, Prkch, Cdkn2c, Anxa7, Nf2, Pcbp4, Cdkn2b, Fah, Mir122, Apex1, Ikzf3, Dis3, Tcf7, Cdc20, Dok2, Ssbp2, Stag1, Wif1, Fshr, Tiam1, Smarca4, Cebpa, Nf1, Mtf1,
Slc33a1, Dclre1a, Ighm, Tcf3, Mad1l1, Asxl1, Ddb2, Trp73, Tgfb1, Chd2, Cdx2, Il6st, Hr, Cdc73, Uimc1, Stk4, Cxcr6, Cop1, Foxo3, Fpr2, Brip1, Smurf2, Zfand2b, Polg, Trappc9,
Ppp2r1a, Kmt2a, E2f1, Hprt1, Pex1, Tom1l2, Msh6, Thrb, Mus81, Tnfrsf13b, Lzts1, Ranbp2, Lig4, Trp53inp1, Becn1, Fdx1, Pold1, Unk, Sfn, Cbx6, Tet2, Ints15, Hmgn1, Ccdc80, Fbxo4,
Dnmt3a, Krt14, Mdm2, Ltbp4, Btg3, Suv39h2, Exo1, Ccndbp1, Mmp8, Cdkn1b, Tbrg1, Chuk, Trp63, Nme1, Cables1, Ifng, Uaca, Aire, Hmgxb3, Gtf2ird1, Atm, Acot12, Nr1h4, Msh2, Lig1,
Xpa, Pax6, Per2, Rint1, Pml, Ret, Egr1, Actb, Irf1, Sirt2, Bub1b, Stk11, Sart1, Mcm8, A4gnt, Bin3, Pcsk2, Sod2, Nbn, Bhmt, Xpc, Hmga1, Tusc2, Grm1, Rnf20,
Ung, Ing2, Cdk11b, Gnai2, Spi1, Blm, Msmb, Myh14, Kras, Sipa1, Bhlha15, Smg1, Hephl1, Tff1, Prkar1a, Rassf1, Phf6, Tet1, Rb1, Abraxas1, Rbbp8, Dcc, Men1, Aurka, Tmigd1,
Abcb4, Ncoa5, Usp44, Ogg1, S1pr2, Mcm3, Krt18, Lats1, Nudt1, Pkd1, Prdm2, Skil, Acox1, Prdx1, Ikzf1, Eef1e1, Muc2, Fancf, Trim62, Nop53, Xpnpep1, Krt9, Bap1, Smarcb1, Ptprz1,
Usp24, Sav1, Entpd5, Foxm1, Chfr, Arid4a, Klf14, Cd34, Polh, Trim37, Slc20a2, Pole, Met, Tnfrsf1b, S100a4, Esr2, Smad3, Rassf5, Helq, Plk1, Gon4l, Fdxr, Cdk5rap2, Crebbp, Brca1,
Errfi1, Pomc, Htatip2, Hras, Bcl2, Mif, Tpx2, Mtss1, Fli1, Fancd2, Rundc1, Tes, Cdkn2a, Flvcr2, Atp11c, Pole4, Nsmce2, Dkc1, Adamts3, Tmprss11d, Rarres1, Runx1, Gcgr, Acp3, Hivep3,
Sod1, Mzf1, Ctsg, Srpx, Zeb1, Tlr2, Tsc2, Rnf8, Mgmt, Gstp2, Sptbn1, Trp53bp1, Dna2, F3, Mcm9, Prf1, Drd2, Tlr7, Ing1, Mos, Lpo, Nuak2, Lmo7, Terc, Atp2a2,
Gprc5a, Soat1, Urah, Flcn, Blnk, Fen1, Igha, Lgals3, Braf, Samd9l, Cers2, Chordc1, Trim24, B3gnt6, Ctnnb1, Apc, Robo1, Irf8, Plk3, Epm2a, Atad5, Gstp1, Aurkb, Wwox, Ski,
Xrcc6, Tspan3, Zfp14, Tgfbi, Prlr, Ppard, Cul9, Abraxas2, Suv39h1, Rigi, Bub1, Gnmt, Raph1, Mcm4, Trp53, Fasl, Hat1, Mtus1, Rala, Smap1, Stk38, Auts2, Mir146, Dok1, Rad50,
Psmb9, H2ax, Iqgap2, Myc, Aip, Pms2, Bad, Dok3, Gpx7, Ptch1, Dnai7, Eaf2, Mad2l1, Dnd1, Scrib, Pth1r, Pdcd4, Cdkn1a, Brca2, Tnfrsf1a, Il12rb2, Dgkd, Rbm15, Il10, Ncoa3,
Klf10, Inpp5d, Mapkapk5, Efna1, Bccip, Tsc1, Rc3h1, Ppp5c, Smad9, Alox15, Hic1, Cyld, Hck, Kit, B9d2, Slc29a3, Cbx7, Msh3, Zfp871, Hace1, Suz12, Rpa1, Smad4, Recql4, Rbm38,
Foxn1, Prkca, Ahr, Atp2c1, Vhl, Flt3, Ptprt, Prl, Nfe2, Pten, Psme3, Ndrg2, Cytip, Stat1, Bmf, Kitl, Kcne2, Pinx1, Prkdc, Mlh1, Fhit, Cep57, Pak1, Rcbtb2, Nkx2-9,
Ttc7, Fzr1, Etv6, Trp53bp2, Txnip, Ly6a, Mc4r, Tnk1

Exact source: MP:0020188
